Organism: Homo sapiens
Source: ChEA3 tissue library, other lower GI
Content: genes co-expressed with the factor in samples of this tissue

Co-expressed genes (300):
ANGEL2, CLK4, ZNF37BP, CEP95, CDH12P2, DMTF1, EFCAB7, KLHL7, ZNF248, TAS2R20, NR2C1, ASB4, N4BP2L2, TEX35, ZNF224, PPM1L, ZFYVE16, RP11-192M23.1, SMC6, ZPBP2, SF3B1, NUDT13, DIMT1, THOC1, ZKSCAN1,
CBR4, DPY19L2P1, DCAF17, ZNF37A, PDE6C, MBTD1, DELEC1, WDR35, TAS2R14, RUFY2, TSSK4, DHX36, AACSP1, PPWD1, ZNF84, ALG10B, TAS2R5, GGNBP1, DDX17, TIA1, ZNF441, NAALAD2, SLC35A5, EFCAB13, ZNF655,
ZNF709, LECT2, UBN2, ZFP28, ACSS3, ZMYM2, MYSM1, ZNF41, KANSL1L, ORC2, ZNF493, TMEM184C, CRYZP1, TRMT13, ADAM22, HACE1, TCF12, MON2, TOGARAM1, RBAK, AC007000.10, ZNF780B, TRNT1, VNN3P, DPY19L2,
DDHD2, PRPF39, PAN3, AL596220.1, KATNBL1, CCNT2, NKTR, POTEC, POLI, MINDY3, KRR1P1, RUFY3, RPS4XP5, ZBTB1, TIGD7, TUBE1, FNBP4, CCNC, MSANTD2, CPN2, SIRT1, CARF, SFPQ, MTCYBP14, CCNT1,
TIAL1, WDR19, RP11-526D8.11, RASA2, RSPRY1, TAS2R6P, NAA25, ZNF510, ZNF197, USPL1, PFN1P2, PIK3C3, SNX14, ZNF736, WDR5B, ZNF33A, ZNF514, SLF2, RCOR3, MASP2, ZNF638, ZNF107, YTHDC2, CTC-493P15.2, ZNF721,
HSPBAP1, RP11-474D14.2, MTMR7, GPBP1, SAMD3, ZNF540, LONRF1, ETAA1, TENT2, TASOR, SENP6, ZNF207, NRBF2P5, PCMTD1, TRMT5, OXR1, TECRL, GOPC, ECM2, ICE2, SUPT20H, IFT80, ZNF443, TRIM33, MAP4K3,
MAP4K5, RC3H2, MATR3, ATR, CEP85L, ZNF17, SCAF11, RNF138, VPS50, TRPC1, RANBP2, PAPOLA, KRABD5, STK3, G2E3, NPEPPS, GTF2H2C_2, ZNF326, ZNF680, ZNF621, RBM26, RNGTT, PCNX4, GFM2, SPIN3,
ZNF195, SPRY3, PTPN4, APPBP2, WDR44, DIS3, MFN1, FNTA, SMARCAD1, PCDHB12, CEP43, ZBTB26, KRT17P7, OR11A1, RP1-224A6.8, RPS6KB1, FHIP2A, ZBED8, ALG13, EED, USP33, GNPDA2, MIOS, ARL6, PGBD2,
TRAPPC13, ZMYM1, PAPOLG, CH17-258A22.4, PTAR1, AC005517.3, RP11-407P18.1, RP11-536L3.4, CASD1, NFAT5, AKAP11, OSBPL9, TRA2B, CALM2P2, MARCHF7, APLF, VPS54, CHIC1, ZNF75D, MTX3, FAN1, ZC3H11A, RP11-29O13.1, ATXN1, SCRN3,
HOOK3, BCLAF1, FANCM, DYNC2LI1, ZNF700, CCDC82, BEND6, INSL4, MICU3, USP37, NFYA, RNF146, ZBTB33, CLK1, RBM45, LARP4, ALG6, ZDHHC17, CPSF6, CLOCK, GPR180, MRPL42, ZNF180, RP1-315G1.1, PCM1,
SLC30A6, ZNF254, HSPA8P15, ZNF624, USP45, FBXO3, GNPTAB, PUS7, HTRA4, TRAPPC6B, RASA1, RPRD1A, DYNLT2, ZNF182, XPO1, ATRX, PCMTD2, ANKRD61, TMC2, GUF1, FGFR1OP2, AL354822.1, ATP2C1, CTD-2248H3.1, OGA,
RC3H1, LATS1, GPCPD1, PLEKHA8, PRDM5, MAPK8, GLYAT, BRAF, S100PBP, PCDHB19P, ZFP62, PEX3, ZNF699, NHLRC2, HECTD2, RP11-835E18.4, MRE11, NUFIP2, SPATA6, TTC14, RBM14-RBM4, RP11-219A15.1, KCNV1, KATNAL1, AC026348.1

Transcription factor: ZNF577 (zinc finger protein 577)
